Organism: Homo sapiens
Source: GenCC gene-disease validity submissions

Genes (1):
- IMPG2 (interphotoreceptor matrix proteoglycan 2): definitive (autosomal recessive, ClinGen) PMID:10542133 PMID:20673862

Disease: IMPG2-related recessive retinopathy
Identifier: MONDO:0700241
